# IRAK4 (interleukin 1 receptor associated kinase 4)

Organism: Homo sapiens
Source: KEA3, mentha library
Content: binding partners from mentha

Interacting proteins (29):
- ARNT (aryl hydrocarbon receptor nuclear translocator)
- H1-5 (H1.5 linker histone, cluster member)
- IRAK3 (interleukin 1 receptor associated kinase 3)
- TRAF6 (TNF receptor associated factor 6)
- H1-3 (H1.3 linker histone, cluster member)
- IRAK1 (interleukin 1 receptor associated kinase 1)
- IL33R (interleukin 33 receptor)
- PELI2 (pellino E3 ubiquitin protein ligase family member 2)
- SASH1 (SAM and SH3 domain containing 1)
- PELI1 (pellino E3 ubiquitin protein ligase 1)
- TLR4 (toll like receptor 4)
- IL36RN (interleukin 36 receptor antagonist)
- MBP (myelin basic protein)
- H1-2 (H1.2 linker histone, cluster member)
- IL1R1 (interleukin 1 receptor type 1)
- TIRAP (TIR domain containing adaptor protein)
- PELI3 (pellino E3 ubiquitin protein ligase family member 3)
- H1-1 (H1.1 linker histone, cluster member)
- IRAK2 (interleukin 1 receptor associated kinase 2)
- KIF11 (kinesin family member 11)
- ZNF597 (zinc finger protein 597)
- EIF4EBP1 (eukaryotic translation initiation factor 4E binding protein 1)
- IKBKG (inhibitor of nuclear factor kappa B kinase regulatory subunit gamma)
- TNFRSF13B (TNF receptor superfamily member 13B)
- MYD88 (MYD88 innate immune signal transduction adaptor)
- TRIM7 (tripartite motif containing 7)
- TBPL1 (TATA-box binding protein like 1)
- H1-4 (H1.4 linker histone, cluster member)
- H1-6 (H1.6 linker histone, cluster member)
